glycogen metabolic process (GO:0005977)
Drosophila melanogaster, FlyEnrichr library GO Biological Process 2018

Set type: genes annotated to a Gene Ontology biological process

Genes (9):
Glys, AGBE, Glyp, FASN1, UGP, foxo, Pgm1, CG9485, ACC
